Organism: Homo sapiens
Source: miEAA, TransmiR Tissues precursor

microRNAs (1511):
hsa-let-7a-1, hsa-let-7a-2, hsa-let-7a-3, hsa-let-7b, hsa-let-7c, hsa-let-7d, hsa-let-7e, hsa-let-7f-1, hsa-let-7f-2, hsa-let-7g, hsa-let-7i, hsa-mir-1-1, hsa-mir-1-2, hsa-mir-100, hsa-mir-101-1, hsa-mir-101-2, hsa-mir-10392, hsa-mir-10393, hsa-mir-10394, hsa-mir-10395, hsa-mir-10396a, hsa-mir-10397, hsa-mir-10398, hsa-mir-10399, hsa-mir-103a-1,
hsa-mir-103a-2, hsa-mir-103b-2, hsa-mir-10400, hsa-mir-10522, hsa-mir-10523, hsa-mir-10525, hsa-mir-10526, hsa-mir-10527, hsa-mir-106a, hsa-mir-106b, hsa-mir-107, hsa-mir-10a, hsa-mir-11181, hsa-mir-11399, hsa-mir-11401, hsa-mir-1178, hsa-mir-1179, hsa-mir-1180, hsa-mir-1181, hsa-mir-1182, hsa-mir-1183, hsa-mir-1184-1, hsa-mir-1184-2, hsa-mir-1184-3, hsa-mir-1185-1,
hsa-mir-1185-2, hsa-mir-1193, hsa-mir-1197, hsa-mir-1199, hsa-mir-1200, hsa-mir-1203, hsa-mir-1204, hsa-mir-1205, hsa-mir-1206, hsa-mir-1207, hsa-mir-1208, hsa-mir-12113, hsa-mir-12114, hsa-mir-12115, hsa-mir-12116, hsa-mir-12117, hsa-mir-12118, hsa-mir-12119, hsa-mir-12120, hsa-mir-12121, hsa-mir-12122, hsa-mir-12124, hsa-mir-12125, hsa-mir-12126, hsa-mir-12127,
hsa-mir-12128, hsa-mir-12129, hsa-mir-12130, hsa-mir-12132, hsa-mir-12133, hsa-mir-12135, hsa-mir-12136, hsa-mir-1224, hsa-mir-1225, hsa-mir-1226, hsa-mir-1227, hsa-mir-1228, hsa-mir-1229, hsa-mir-122b, hsa-mir-1231, hsa-mir-1233-1, hsa-mir-1233-2, hsa-mir-1234, hsa-mir-1236, hsa-mir-1237, hsa-mir-1238, hsa-mir-124-2, hsa-mir-124-3, hsa-mir-1243, hsa-mir-1244-1,
hsa-mir-1245a, hsa-mir-1245b, hsa-mir-1247, hsa-mir-1248, hsa-mir-1249, hsa-mir-1250, hsa-mir-1252, hsa-mir-1253, hsa-mir-1255a, hsa-mir-1255b-2, hsa-mir-1256, hsa-mir-1257, hsa-mir-125a, hsa-mir-125b-1, hsa-mir-125b-2, hsa-mir-126, hsa-mir-1260b, hsa-mir-1262, hsa-mir-1266, hsa-mir-1267, hsa-mir-1268a, hsa-mir-1268b, hsa-mir-1269a, hsa-mir-127, hsa-mir-1271,
hsa-mir-1273c, hsa-mir-1276, hsa-mir-1277, hsa-mir-1278, hsa-mir-128-1, hsa-mir-128-2, hsa-mir-1281, hsa-mir-1284, hsa-mir-1285-1, hsa-mir-1285-2, hsa-mir-1286, hsa-mir-1287, hsa-mir-1288, hsa-mir-1289-1, hsa-mir-1289-2, hsa-mir-129-1, hsa-mir-129-2, hsa-mir-1290, hsa-mir-1291, hsa-mir-1292, hsa-mir-1293, hsa-mir-1294, hsa-mir-1296, hsa-mir-1301, hsa-mir-1302-10,
hsa-mir-1302-11, hsa-mir-1302-2, hsa-mir-1302-3, hsa-mir-1302-4, hsa-mir-1302-5, hsa-mir-1302-7, hsa-mir-1302-8, hsa-mir-1302-9, hsa-mir-1303, hsa-mir-1304, hsa-mir-1306, hsa-mir-1307, hsa-mir-130a, hsa-mir-130b, hsa-mir-132, hsa-mir-1322, hsa-mir-1324, hsa-mir-133a-1, hsa-mir-133a-2, hsa-mir-134, hsa-mir-1343, hsa-mir-135b, hsa-mir-136, hsa-mir-137, hsa-mir-138-1,
hsa-mir-139, hsa-mir-140, hsa-mir-141, hsa-mir-143, hsa-mir-145, hsa-mir-1468, hsa-mir-1469, hsa-mir-146a, hsa-mir-146b, hsa-mir-1470, hsa-mir-147b, hsa-mir-148a, hsa-mir-148b, hsa-mir-149, hsa-mir-150, hsa-mir-151a, hsa-mir-152, hsa-mir-153-1, hsa-mir-153-2, hsa-mir-1537, hsa-mir-1538, hsa-mir-1539, hsa-mir-154, hsa-mir-155, hsa-mir-15a,
hsa-mir-15b, hsa-mir-16-1, hsa-mir-16-2, hsa-mir-17, hsa-mir-181a-1, hsa-mir-181a-2, hsa-mir-181b-1, hsa-mir-181b-2, hsa-mir-181c, hsa-mir-181d, hsa-mir-182, hsa-mir-1825, hsa-mir-183, hsa-mir-184, hsa-mir-1843, hsa-mir-185, hsa-mir-186, hsa-mir-187, hsa-mir-188, hsa-mir-18a, hsa-mir-18b, hsa-mir-1908, hsa-mir-1909, hsa-mir-190a, hsa-mir-190b,
hsa-mir-191, hsa-mir-1910, hsa-mir-1913, hsa-mir-1914, hsa-mir-1915, hsa-mir-192, hsa-mir-193a, hsa-mir-193b, hsa-mir-194-1, hsa-mir-194-2, hsa-mir-195, hsa-mir-196a-1, hsa-mir-196a-2, hsa-mir-196b, hsa-mir-197, hsa-mir-1972-1, hsa-mir-1976, hsa-mir-198, hsa-mir-199a-1, hsa-mir-199a-2, hsa-mir-199b, hsa-mir-19a, hsa-mir-19b-1, hsa-mir-19b-2, hsa-mir-200a,
hsa-mir-200b, hsa-mir-200c, hsa-mir-202, hsa-mir-203a, hsa-mir-203b, hsa-mir-2052, hsa-mir-2054, hsa-mir-20a, hsa-mir-20b, hsa-mir-21, hsa-mir-210, hsa-mir-211, hsa-mir-2110, hsa-mir-2116, hsa-mir-2117, hsa-mir-212, hsa-mir-214, hsa-mir-215, hsa-mir-216a, hsa-mir-216b, hsa-mir-217, hsa-mir-218-1, hsa-mir-218-2, hsa-mir-219a-1, hsa-mir-219a-2,
hsa-mir-219b, hsa-mir-22, hsa-mir-221, hsa-mir-222, hsa-mir-2276, hsa-mir-2277, hsa-mir-2278, hsa-mir-2355, hsa-mir-23a, hsa-mir-23b, hsa-mir-23c, hsa-mir-24-1, hsa-mir-24-2, hsa-mir-2467, hsa-mir-25, hsa-mir-2681, hsa-mir-2682, hsa-mir-26a-1, hsa-mir-26a-2, hsa-mir-26b, hsa-mir-27a, hsa-mir-27b, hsa-mir-28, hsa-mir-2861, hsa-mir-2909,
hsa-mir-299, hsa-mir-29a, hsa-mir-29b-1, hsa-mir-29b-2, hsa-mir-29c, hsa-mir-300, hsa-mir-301a, hsa-mir-301b, hsa-mir-3059, hsa-mir-3064, hsa-mir-3065, hsa-mir-3074, hsa-mir-3085, hsa-mir-30a, hsa-mir-30b, hsa-mir-30c-1, hsa-mir-30c-2, hsa-mir-30d, hsa-mir-30e, hsa-mir-31, hsa-mir-3115, hsa-mir-3116-1, hsa-mir-3116-2, hsa-mir-3117, hsa-mir-3119-1,
hsa-mir-3119-2, hsa-mir-3120, hsa-mir-3121, hsa-mir-3122, hsa-mir-3124, hsa-mir-3125, hsa-mir-3126, hsa-mir-3127, hsa-mir-3128, hsa-mir-3129, hsa-mir-3130-1, hsa-mir-3130-2, hsa-mir-3131, hsa-mir-3132, hsa-mir-3133, hsa-mir-3134, hsa-mir-3135a, hsa-mir-3136, hsa-mir-3137, hsa-mir-3138, hsa-mir-3139, hsa-mir-3140, hsa-mir-3142, hsa-mir-3143, hsa-mir-3144,
hsa-mir-3145, hsa-mir-3146, hsa-mir-3148, hsa-mir-3149, hsa-mir-3150a, hsa-mir-3150b, hsa-mir-3151, hsa-mir-3152, hsa-mir-3153, hsa-mir-3154, hsa-mir-3155a, hsa-mir-3155b, hsa-mir-3156-1, hsa-mir-3156-2, hsa-mir-3156-3, hsa-mir-3157, hsa-mir-3158-1, hsa-mir-3158-2, hsa-mir-3159, hsa-mir-3160-1, hsa-mir-3161, hsa-mir-3162, hsa-mir-3163, hsa-mir-3164, hsa-mir-3165,
hsa-mir-3167, hsa-mir-3170, hsa-mir-3171, hsa-mir-3173, hsa-mir-3174, hsa-mir-3175, hsa-mir-3176, hsa-mir-3177, hsa-mir-3178, hsa-mir-3179-1, hsa-mir-3179-2, hsa-mir-3179-3, hsa-mir-3179-4, hsa-mir-3180-1, hsa-mir-3180-2, hsa-mir-3180-3, hsa-mir-3180-4, hsa-mir-3180-5, hsa-mir-3181, hsa-mir-3183, hsa-mir-3184, hsa-mir-3185, hsa-mir-3186, hsa-mir-3188, hsa-mir-3189,
hsa-mir-3190, hsa-mir-3191, hsa-mir-3192, hsa-mir-3193, hsa-mir-3194, hsa-mir-3196, hsa-mir-3197, hsa-mir-3198-1, hsa-mir-3198-2, hsa-mir-3199-1, hsa-mir-3199-2, hsa-mir-32, hsa-mir-3200, hsa-mir-3202-1, hsa-mir-3202-2, hsa-mir-320a, hsa-mir-320b-1, hsa-mir-320b-2, hsa-mir-320e, hsa-mir-323a, hsa-mir-323b, hsa-mir-324, hsa-mir-325, hsa-mir-326, hsa-mir-328,
hsa-mir-329-1, hsa-mir-329-2, hsa-mir-330, hsa-mir-335, hsa-mir-337, hsa-mir-338, hsa-mir-339, hsa-mir-33a, hsa-mir-33b, hsa-mir-340, hsa-mir-342, hsa-mir-345, hsa-mir-346, hsa-mir-34a, hsa-mir-34b, hsa-mir-34c, hsa-mir-3529, hsa-mir-3605, hsa-mir-3606, hsa-mir-3609, hsa-mir-361, hsa-mir-3610, hsa-mir-3611, hsa-mir-3613, hsa-mir-3614,
hsa-mir-3615, hsa-mir-3616, hsa-mir-3617, hsa-mir-3618, hsa-mir-3619, hsa-mir-362, hsa-mir-3620, hsa-mir-3621, hsa-mir-3622a, hsa-mir-3622b, hsa-mir-363, hsa-mir-3646, hsa-mir-3648-2, hsa-mir-3649, hsa-mir-3650, hsa-mir-3651, hsa-mir-3652, hsa-mir-3654, hsa-mir-3655, hsa-mir-3657, hsa-mir-3658, hsa-mir-3659, hsa-mir-365a, hsa-mir-365b, hsa-mir-3660,
hsa-mir-3661, hsa-mir-3662, hsa-mir-3663, hsa-mir-3665, hsa-mir-3666, hsa-mir-3667, hsa-mir-3668, hsa-mir-3671, hsa-mir-3674, hsa-mir-3675, hsa-mir-3677, hsa-mir-3678, hsa-mir-3679, hsa-mir-3680-1, hsa-mir-3680-2, hsa-mir-3681, hsa-mir-3682, hsa-mir-3684, hsa-mir-3686, hsa-mir-3688-2, hsa-mir-3689a, hsa-mir-3689b, hsa-mir-3689c, hsa-mir-3689d-1, hsa-mir-3689d-2,
hsa-mir-3689e, hsa-mir-3689f, hsa-mir-369, hsa-mir-3690-1, hsa-mir-3690-2, hsa-mir-3691, hsa-mir-3692, hsa-mir-370, hsa-mir-3714, hsa-mir-374a, hsa-mir-374b, hsa-mir-375, hsa-mir-376a-1, hsa-mir-376a-2, hsa-mir-376b, hsa-mir-376c, hsa-mir-377, hsa-mir-378a, hsa-mir-378d-2, hsa-mir-378e, hsa-mir-378h, hsa-mir-378i, hsa-mir-378j, hsa-mir-379, hsa-mir-380,
hsa-mir-381, hsa-mir-382, hsa-mir-383, hsa-mir-384, hsa-mir-3907, hsa-mir-3908, hsa-mir-3909, hsa-mir-3912, hsa-mir-3913-1, hsa-mir-3913-2, hsa-mir-3914-2, hsa-mir-3916, hsa-mir-3917, hsa-mir-3918, hsa-mir-3919, hsa-mir-3920, hsa-mir-3921, hsa-mir-3922, hsa-mir-3924, hsa-mir-3925, hsa-mir-3926-1, hsa-mir-3926-2, hsa-mir-3928, hsa-mir-3929, hsa-mir-3934,
hsa-mir-3935, hsa-mir-3936, hsa-mir-3938, hsa-mir-3939, hsa-mir-3940, hsa-mir-3941, hsa-mir-3942, hsa-mir-3943, hsa-mir-3944, hsa-mir-3960, hsa-mir-3972, hsa-mir-3973, hsa-mir-3978, hsa-mir-409, hsa-mir-410, hsa-mir-411, hsa-mir-412, hsa-mir-421, hsa-mir-422a, hsa-mir-423, hsa-mir-424, hsa-mir-425, hsa-mir-4251, hsa-mir-4254, hsa-mir-4255,
hsa-mir-4256, hsa-mir-4257, hsa-mir-4258, hsa-mir-4259, hsa-mir-4260, hsa-mir-4261, hsa-mir-4263, hsa-mir-4266, hsa-mir-4267, hsa-mir-4270, hsa-mir-4271, hsa-mir-4274, hsa-mir-4276, hsa-mir-4277, hsa-mir-4278, hsa-mir-4279, hsa-mir-4281, hsa-mir-4282, hsa-mir-4284, hsa-mir-4285, hsa-mir-4287, hsa-mir-4289, hsa-mir-429, hsa-mir-4290, hsa-mir-4291,
hsa-mir-4292, hsa-mir-4293, hsa-mir-4295, hsa-mir-4296, hsa-mir-4298, hsa-mir-4299, hsa-mir-4301, hsa-mir-4304, hsa-mir-4306, hsa-mir-4307, hsa-mir-4308, hsa-mir-431, hsa-mir-4310, hsa-mir-4312, hsa-mir-4314, hsa-mir-4315-1, hsa-mir-4315-2, hsa-mir-4316, hsa-mir-4317, hsa-mir-432, hsa-mir-4320, hsa-mir-4322, hsa-mir-4323, hsa-mir-4324, hsa-mir-4325,
hsa-mir-4326, hsa-mir-4328, hsa-mir-4329, hsa-mir-433, hsa-mir-4420, hsa-mir-4421, hsa-mir-4422, hsa-mir-4423, hsa-mir-4424, hsa-mir-4425, hsa-mir-4427, hsa-mir-4428, hsa-mir-4429, hsa-mir-4432, hsa-mir-4434, hsa-mir-4435-1, hsa-mir-4435-2, hsa-mir-4436a, hsa-mir-4436b-1, hsa-mir-4438, hsa-mir-4439, hsa-mir-4440, hsa-mir-4441, hsa-mir-4442, hsa-mir-4443,
hsa-mir-4444-1, hsa-mir-4444-2, hsa-mir-4446, hsa-mir-4447, hsa-mir-4448, hsa-mir-4449, hsa-mir-4450, hsa-mir-4451, hsa-mir-4452, hsa-mir-4453, hsa-mir-4457, hsa-mir-4458, hsa-mir-4460, hsa-mir-4462, hsa-mir-4463, hsa-mir-4467, hsa-mir-4468, hsa-mir-4469, hsa-mir-4470, hsa-mir-4471, hsa-mir-4472-1, hsa-mir-4472-2, hsa-mir-4473, hsa-mir-4474, hsa-mir-4476,
hsa-mir-4477a, hsa-mir-4477b, hsa-mir-4478, hsa-mir-4479, hsa-mir-4480, hsa-mir-4481, hsa-mir-4482, hsa-mir-4483, hsa-mir-4485, hsa-mir-4488, hsa-mir-4489, hsa-mir-4492, hsa-mir-4495, hsa-mir-4496, hsa-mir-4498, hsa-mir-4499, hsa-mir-449a, hsa-mir-449b, hsa-mir-449c, hsa-mir-4500, hsa-mir-4501, hsa-mir-4502, hsa-mir-4503, hsa-mir-4504, hsa-mir-4505,
hsa-mir-4506, hsa-mir-4508, hsa-mir-450a-1, hsa-mir-450a-2, hsa-mir-450b, hsa-mir-4511, hsa-mir-4512, hsa-mir-4513, hsa-mir-4514, hsa-mir-4515, hsa-mir-4516, hsa-mir-4517, hsa-mir-4518, hsa-mir-4519, hsa-mir-4520-1, hsa-mir-4520-2, hsa-mir-4521, hsa-mir-4522, hsa-mir-4523, hsa-mir-4525, hsa-mir-4526, hsa-mir-4527, hsa-mir-4528, hsa-mir-4530, hsa-mir-4531,
hsa-mir-4534, hsa-mir-4535, hsa-mir-4536-1, hsa-mir-4536-2, hsa-mir-454, hsa-mir-4540, hsa-mir-455, hsa-mir-4632, hsa-mir-4633, hsa-mir-4635, hsa-mir-4636, hsa-mir-4637, hsa-mir-4638, hsa-mir-4639, hsa-mir-4640, hsa-mir-4641, hsa-mir-4642, hsa-mir-4644, hsa-mir-4645, hsa-mir-4646, hsa-mir-4647, hsa-mir-4648, hsa-mir-4649, hsa-mir-4651, hsa-mir-4652,
hsa-mir-4653, hsa-mir-4654, hsa-mir-4655, hsa-mir-4656, hsa-mir-4657, hsa-mir-4658, hsa-mir-4659a, hsa-mir-466, hsa-mir-4660, hsa-mir-4662a, hsa-mir-4663, hsa-mir-4664, hsa-mir-4665, hsa-mir-4666a, hsa-mir-4666b, hsa-mir-4667, hsa-mir-4668, hsa-mir-4669, hsa-mir-4671, hsa-mir-4672, hsa-mir-4673, hsa-mir-4674, hsa-mir-4676, hsa-mir-4677, hsa-mir-4678,
hsa-mir-4679-2, hsa-mir-4680, hsa-mir-4681, hsa-mir-4683, hsa-mir-4684, hsa-mir-4685, hsa-mir-4686, hsa-mir-4687, hsa-mir-4688, hsa-mir-4690, hsa-mir-4691, hsa-mir-4692, hsa-mir-4693, hsa-mir-4695, hsa-mir-4696, hsa-mir-4698, hsa-mir-4700, hsa-mir-4701, hsa-mir-4703, hsa-mir-4705, hsa-mir-4706, hsa-mir-4707, hsa-mir-4708, hsa-mir-4709, hsa-mir-4710,
hsa-mir-4712, hsa-mir-4713, hsa-mir-4714, hsa-mir-4715, hsa-mir-4716, hsa-mir-4720, hsa-mir-4721, hsa-mir-4722, hsa-mir-4723, hsa-mir-4724, hsa-mir-4725, hsa-mir-4726, hsa-mir-4727, hsa-mir-4728, hsa-mir-4729, hsa-mir-4730, hsa-mir-4731, hsa-mir-4733, hsa-mir-4734, hsa-mir-4735, hsa-mir-4736, hsa-mir-4737, hsa-mir-4738, hsa-mir-4739, hsa-mir-4740,
hsa-mir-4741, hsa-mir-4742, hsa-mir-4743, hsa-mir-4744, hsa-mir-4745, hsa-mir-4747, hsa-mir-4748, hsa-mir-4749, hsa-mir-4750, hsa-mir-4751, hsa-mir-4753, hsa-mir-4754, hsa-mir-4755, hsa-mir-4756, hsa-mir-4757, hsa-mir-4758, hsa-mir-4759, hsa-mir-4760, hsa-mir-4761, hsa-mir-4762, hsa-mir-4763, hsa-mir-4764, hsa-mir-4765, hsa-mir-4766, hsa-mir-4767,
hsa-mir-4768, hsa-mir-4769, hsa-mir-4771-1, hsa-mir-4771-2, hsa-mir-4772, hsa-mir-4773-1, hsa-mir-4773-2, hsa-mir-4774, hsa-mir-4775, hsa-mir-4776-1, hsa-mir-4776-2, hsa-mir-4777, hsa-mir-4779, hsa-mir-4781, hsa-mir-4782, hsa-mir-4783, hsa-mir-4784, hsa-mir-4785, hsa-mir-4786, hsa-mir-4787, hsa-mir-4789, hsa-mir-4793, hsa-mir-4794, hsa-mir-4795, hsa-mir-4796,
hsa-mir-4797, hsa-mir-4798, hsa-mir-4799, hsa-mir-4800, hsa-mir-4801, hsa-mir-4802, hsa-mir-4803, hsa-mir-4804, hsa-mir-483, hsa-mir-484, hsa-mir-485, hsa-mir-486-1, hsa-mir-487a, hsa-mir-487b, hsa-mir-488, hsa-mir-489, hsa-mir-490, hsa-mir-491, hsa-mir-492, hsa-mir-493, hsa-mir-494, hsa-mir-495, hsa-mir-496, hsa-mir-497, hsa-mir-4999,
hsa-mir-499a, hsa-mir-5000, hsa-mir-5001, hsa-mir-5003, hsa-mir-5004, hsa-mir-5006, hsa-mir-5008, hsa-mir-5009, hsa-mir-500a, hsa-mir-500b, hsa-mir-501, hsa-mir-5010, hsa-mir-5011, hsa-mir-502, hsa-mir-503, hsa-mir-504, hsa-mir-5047, hsa-mir-505, hsa-mir-508, hsa-mir-5087, hsa-mir-5088, hsa-mir-5089, hsa-mir-5090, hsa-mir-5091, hsa-mir-5092,
hsa-mir-5093, hsa-mir-5094, hsa-mir-511, hsa-mir-5187, hsa-mir-5188, hsa-mir-5189, hsa-mir-5190, hsa-mir-5191, hsa-mir-5192, hsa-mir-5193, hsa-mir-5194, hsa-mir-5196, hsa-mir-5197, hsa-mir-521-1, hsa-mir-522, hsa-mir-532, hsa-mir-539, hsa-mir-541, hsa-mir-542, hsa-mir-543, hsa-mir-544a, hsa-mir-544b, hsa-mir-545, hsa-mir-548a-1, hsa-mir-548a-3,
hsa-mir-548aa-2, hsa-mir-548ac, hsa-mir-548ag-2, hsa-mir-548ah, hsa-mir-548ai, hsa-mir-548aj-1, hsa-mir-548ak, hsa-mir-548al, hsa-mir-548am, hsa-mir-548ao, hsa-mir-548ap, hsa-mir-548aq, hsa-mir-548ar, hsa-mir-548as, hsa-mir-548at, hsa-mir-548au, hsa-mir-548av, hsa-mir-548aw, hsa-mir-548ax, hsa-mir-548ay, hsa-mir-548b, hsa-mir-548bb, hsa-mir-548c, hsa-mir-548d-1, hsa-mir-548d-2,
hsa-mir-548e, hsa-mir-548f-1, hsa-mir-548f-3, hsa-mir-548h-1, hsa-mir-548h-2, hsa-mir-548h-3, hsa-mir-548h-5, hsa-mir-548j, hsa-mir-548k, hsa-mir-548l, hsa-mir-548m, hsa-mir-548n, hsa-mir-548o-2, hsa-mir-548q, hsa-mir-548s, hsa-mir-548t, hsa-mir-548u, hsa-mir-548v, hsa-mir-548x-2, hsa-mir-548y, hsa-mir-548z, hsa-mir-549a, hsa-mir-550a-1, hsa-mir-550a-2, hsa-mir-550a-3,
hsa-mir-551a, hsa-mir-551b, hsa-mir-552, hsa-mir-553, hsa-mir-554, hsa-mir-555, hsa-mir-556, hsa-mir-5571, hsa-mir-5572, hsa-mir-5579, hsa-mir-558, hsa-mir-5581, hsa-mir-5582, hsa-mir-5583-1, hsa-mir-5583-2, hsa-mir-5584, hsa-mir-5585, hsa-mir-5586, hsa-mir-5587, hsa-mir-5588, hsa-mir-5589, hsa-mir-559, hsa-mir-5590, hsa-mir-5591, hsa-mir-561,
hsa-mir-562, hsa-mir-564, hsa-mir-567, hsa-mir-568, hsa-mir-5680, hsa-mir-5682, hsa-mir-5684, hsa-mir-5685, hsa-mir-5687, hsa-mir-5688, hsa-mir-5689, hsa-mir-569, hsa-mir-5690, hsa-mir-5691, hsa-mir-5692b, hsa-mir-5692c-2, hsa-mir-5694, hsa-mir-5695, hsa-mir-5696, hsa-mir-5697, hsa-mir-5698, hsa-mir-570, hsa-mir-5700, hsa-mir-5702, hsa-mir-5703,
hsa-mir-5704, hsa-mir-5705, hsa-mir-5706, hsa-mir-5707, hsa-mir-5708, hsa-mir-571, hsa-mir-572, hsa-mir-574, hsa-mir-575, hsa-mir-576, hsa-mir-577, hsa-mir-578, hsa-mir-5787, hsa-mir-579, hsa-mir-580, hsa-mir-581, hsa-mir-582, hsa-mir-583, hsa-mir-584, hsa-mir-585, hsa-mir-586, hsa-mir-587, hsa-mir-588, hsa-mir-589, hsa-mir-590,
hsa-mir-591, hsa-mir-592, hsa-mir-593, hsa-mir-595, hsa-mir-596, hsa-mir-597, hsa-mir-598, hsa-mir-600, hsa-mir-601, hsa-mir-602, hsa-mir-603, hsa-mir-604, hsa-mir-605, hsa-mir-606, hsa-mir-6068, hsa-mir-607, hsa-mir-6070, hsa-mir-6071, hsa-mir-6073, hsa-mir-6074, hsa-mir-6075, hsa-mir-6076, hsa-mir-6077, hsa-mir-6079, hsa-mir-608,
hsa-mir-6080, hsa-mir-6081, hsa-mir-6084, hsa-mir-6086, hsa-mir-6089-1, hsa-mir-6089-2, hsa-mir-609, hsa-mir-6090, hsa-mir-611, hsa-mir-612, hsa-mir-6124, hsa-mir-6125, hsa-mir-6126, hsa-mir-6129, hsa-mir-613, hsa-mir-6131, hsa-mir-6132, hsa-mir-6133, hsa-mir-6134, hsa-mir-614, hsa-mir-615, hsa-mir-616, hsa-mir-6165, hsa-mir-617, hsa-mir-619,
hsa-mir-620, hsa-mir-621, hsa-mir-623, hsa-mir-624, hsa-mir-625, hsa-mir-626, hsa-mir-627, hsa-mir-628, hsa-mir-629, hsa-mir-630, hsa-mir-632, hsa-mir-633, hsa-mir-634, hsa-mir-635, hsa-mir-636, hsa-mir-637, hsa-mir-638, hsa-mir-639, hsa-mir-640, hsa-mir-641, hsa-mir-642a, hsa-mir-642b, hsa-mir-643, hsa-mir-644a, hsa-mir-646,
hsa-mir-647, hsa-mir-648, hsa-mir-649, hsa-mir-6499, hsa-mir-650, hsa-mir-6500, hsa-mir-6501, hsa-mir-6502, hsa-mir-6503, hsa-mir-6504, hsa-mir-6505, hsa-mir-6506, hsa-mir-6508, hsa-mir-6509, hsa-mir-651, hsa-mir-6510, hsa-mir-6511a-1, hsa-mir-6511a-2, hsa-mir-6511a-3, hsa-mir-6511a-4, hsa-mir-6511b-1, hsa-mir-6511b-2, hsa-mir-6512, hsa-mir-6513, hsa-mir-6514,
hsa-mir-6515, hsa-mir-6516, hsa-mir-652, hsa-mir-6529, hsa-mir-653, hsa-mir-654, hsa-mir-655, hsa-mir-656, hsa-mir-657, hsa-mir-658, hsa-mir-659, hsa-mir-660, hsa-mir-661, hsa-mir-663a, hsa-mir-664a, hsa-mir-664b, hsa-mir-665, hsa-mir-668, hsa-mir-670, hsa-mir-671, hsa-mir-6715a, hsa-mir-6716, hsa-mir-6717, hsa-mir-6718, hsa-mir-6719,
hsa-mir-6720, hsa-mir-6721, hsa-mir-6726, hsa-mir-6727, hsa-mir-6728, hsa-mir-6729, hsa-mir-6730, hsa-mir-6731, hsa-mir-6732, hsa-mir-6733, hsa-mir-6734, hsa-mir-6735, hsa-mir-6736, hsa-mir-6737, hsa-mir-6738, hsa-mir-6739, hsa-mir-6740, hsa-mir-6741, hsa-mir-6742, hsa-mir-6743, hsa-mir-6744, hsa-mir-6745, hsa-mir-6746, hsa-mir-6747, hsa-mir-6748,
hsa-mir-6749, hsa-mir-675, hsa-mir-6750, hsa-mir-6751, hsa-mir-6752, hsa-mir-6753, hsa-mir-6754, hsa-mir-6755, hsa-mir-6756, hsa-mir-6757, hsa-mir-6758, hsa-mir-6759, hsa-mir-676, hsa-mir-6760, hsa-mir-6761, hsa-mir-6762, hsa-mir-6763, hsa-mir-6764, hsa-mir-6765, hsa-mir-6766, hsa-mir-6767, hsa-mir-6768, hsa-mir-6769a, hsa-mir-6769b, hsa-mir-6770-1,
hsa-mir-6770-2, hsa-mir-6770-3, hsa-mir-6771, hsa-mir-6772, hsa-mir-6773, hsa-mir-6774, hsa-mir-6775, hsa-mir-6776, hsa-mir-6777, hsa-mir-6778, hsa-mir-6779, hsa-mir-6780a, hsa-mir-6780b, hsa-mir-6781, hsa-mir-6782, hsa-mir-6783, hsa-mir-6784, hsa-mir-6785, hsa-mir-6786, hsa-mir-6787, hsa-mir-6788, hsa-mir-6789, hsa-mir-6790, hsa-mir-6791, hsa-mir-6792,
hsa-mir-6793, hsa-mir-6794, hsa-mir-6795, hsa-mir-6796, hsa-mir-6797, hsa-mir-6798, hsa-mir-6799, hsa-mir-6800, hsa-mir-6801, hsa-mir-6802, hsa-mir-6803, hsa-mir-6804, hsa-mir-6805, hsa-mir-6806, hsa-mir-6807, hsa-mir-6808, hsa-mir-6809, hsa-mir-6810, hsa-mir-6811, hsa-mir-6812, hsa-mir-6813, hsa-mir-6814, hsa-mir-6815, hsa-mir-6816, hsa-mir-6817,
hsa-mir-6818, hsa-mir-6819, hsa-mir-6820, hsa-mir-6821, hsa-mir-6822, hsa-mir-6823, hsa-mir-6824, hsa-mir-6825, hsa-mir-6826, hsa-mir-6827, hsa-mir-6828, hsa-mir-6829, hsa-mir-6830, hsa-mir-6831, hsa-mir-6832, hsa-mir-6833, hsa-mir-6834, hsa-mir-6835, hsa-mir-6836, hsa-mir-6837, hsa-mir-6838, hsa-mir-6839, hsa-mir-6840, hsa-mir-6841, hsa-mir-6842,
hsa-mir-6843, hsa-mir-6844, hsa-mir-6845, hsa-mir-6846, hsa-mir-6847, hsa-mir-6848, hsa-mir-6849, hsa-mir-6850, hsa-mir-6851, hsa-mir-6852, hsa-mir-6853, hsa-mir-6854, hsa-mir-6855, hsa-mir-6856, hsa-mir-6857, hsa-mir-6858, hsa-mir-6859-1, hsa-mir-6859-3, hsa-mir-6859-4, hsa-mir-6860, hsa-mir-6861, hsa-mir-6862-1, hsa-mir-6862-2, hsa-mir-6863, hsa-mir-6864,
hsa-mir-6865, hsa-mir-6866, hsa-mir-6867, hsa-mir-6868, hsa-mir-6869, hsa-mir-6870, hsa-mir-6871, hsa-mir-6872, hsa-mir-6873, hsa-mir-6874, hsa-mir-6875, hsa-mir-6876, hsa-mir-6877, hsa-mir-6878, hsa-mir-6879, hsa-mir-6880, hsa-mir-6881, hsa-mir-6882, hsa-mir-6883, hsa-mir-6884, hsa-mir-6885, hsa-mir-6886, hsa-mir-6887, hsa-mir-6888, hsa-mir-6889,
hsa-mir-6890, hsa-mir-6891, hsa-mir-6892, hsa-mir-6893, hsa-mir-6894, hsa-mir-6895, hsa-mir-7-1, hsa-mir-7-3, hsa-mir-708, hsa-mir-7106, hsa-mir-7107, hsa-mir-7108, hsa-mir-7109, hsa-mir-711, hsa-mir-7110, hsa-mir-7111, hsa-mir-7112, hsa-mir-7113, hsa-mir-7114, hsa-mir-7150, hsa-mir-7151, hsa-mir-7152, hsa-mir-7153, hsa-mir-7155, hsa-mir-7156,
hsa-mir-7157, hsa-mir-7161, hsa-mir-7162, hsa-mir-718, hsa-mir-744, hsa-mir-758, hsa-mir-759, hsa-mir-760, hsa-mir-761, hsa-mir-762, hsa-mir-765, hsa-mir-766, hsa-mir-769, hsa-mir-770, hsa-mir-7702, hsa-mir-7703, hsa-mir-7704, hsa-mir-7705, hsa-mir-7706, hsa-mir-7843, hsa-mir-7844, hsa-mir-7845, hsa-mir-7846, hsa-mir-7847, hsa-mir-7848,
hsa-mir-7850, hsa-mir-7851, hsa-mir-7852, hsa-mir-7853, hsa-mir-7854, hsa-mir-7855, hsa-mir-7856, hsa-mir-7973-1, hsa-mir-7973-2, hsa-mir-7974, hsa-mir-7976, hsa-mir-7977, hsa-mir-7978, hsa-mir-8052, hsa-mir-8053, hsa-mir-8055, hsa-mir-8057, hsa-mir-8059, hsa-mir-8063, hsa-mir-8064, hsa-mir-8066, hsa-mir-8067, hsa-mir-8070, hsa-mir-8072, hsa-mir-8073,
hsa-mir-8074, hsa-mir-8075, hsa-mir-8076, hsa-mir-8077, hsa-mir-8078, hsa-mir-8079, hsa-mir-8082, hsa-mir-8083, hsa-mir-8084, hsa-mir-8085, hsa-mir-8086, hsa-mir-8088, hsa-mir-8089, hsa-mir-8485, hsa-mir-873, hsa-mir-874, hsa-mir-876, hsa-mir-877, hsa-mir-885, hsa-mir-887, hsa-mir-889, hsa-mir-9-1, hsa-mir-9-2, hsa-mir-9-3, hsa-mir-921,
hsa-mir-922, hsa-mir-924, hsa-mir-92a-1, hsa-mir-92a-2, hsa-mir-92b, hsa-mir-93, hsa-mir-933, hsa-mir-934, hsa-mir-935, hsa-mir-936, hsa-mir-937, hsa-mir-938, hsa-mir-939, hsa-mir-940, hsa-mir-941-1, hsa-mir-941-2, hsa-mir-941-3, hsa-mir-941-4, hsa-mir-941-5, hsa-mir-942, hsa-mir-943, hsa-mir-944, hsa-mir-95, hsa-mir-9500, hsa-mir-96,
hsa-mir-9718, hsa-mir-98, hsa-mir-9851, hsa-mir-9898, hsa-mir-9899, hsa-mir-9900, hsa-mir-9902-1, hsa-mir-9902-2, hsa-mir-9986, hsa-mir-99a, hsa-mir-99b

microRNA set: Lung
